# nucleolus

Organism: Danio rerio
Source: Gene Ontology annotations
Aspect: cellular component
Evidence codes: IBA biological aspect of ancestor; IDA direct assay; IEA electronic annotation; ISS sequence or structural similarity

A small, dense body one or more of which are present in the nucleus of eukaryotic cells. It is rich in RNA and protein, is not bounded by a limiting membrane, and is not seen during mitosis. Its prime function is the transcription of the nucleolar DNA into 45S ribosomal-precursor RNA, the processing of this RNA into 5.8S, 18S, and 28S components of ribosomal RNA, and the association of these components with 5S RNA and proteins synthesized outside the nucleolus. This association results in the formation of ribonucleoprotein precursors; these pass into the cytoplasm and mature into the 40S and 60S subunits of the ribosome.

Genes annotated directly (8):
- ilf2 (interleukin enhancer binding factor 2): located in, ISS
- bms1 (BMS1 ribosome biogenesis factor): is active in, IBA | located in, IDA PMID:27474224; IEA
- cdc14b (cell division cycle 14B): is active in, IBA | located in, IDA PMID:21177342
- npm1a (nucleophosmin 1a): is active in, IBA | located in, IDA PMID:18469340; IEA
- pes1 (pescadillo ribosomal biogenesis factor 1): located in, IEA; ISS
- wdr36 (WD repeat domain 36): located in, IDA PMID:18469340
- plk4 (polo-like kinase 4 (Drosophila)): located in, ISS
- utp25 (UTP25 small subunit processor component): located in, IDA PMID:23357851; IDA PMID:27657329; IEA

Genes annotated directly: is active in, IBA (29):
- adad2 (adenosine deaminase domain containing 2)
- adar (adenosine deaminase RNA specific)
- adarb1a (adenosine deaminase RNA specific B1a)
- adarb2 (adenosine deaminase RNA specific B2 (inactive))
- cdc14ab (cell division cycle 14Ab)
- ddx24 (DEAD-helicase 24)
- ddx55 (DEAD-box helicase 55)
- eif4a3 (eukaryotic translation initiation factor 4A3)
- fam32a (family with sequence similarity 32 member A)
- gpatch4 (G-patch domain containing 4)
- kri1 (KRI1 homolog)
- lsm6 (LSM6 homolog, U6 small nuclear RNA and mRNA degradation associated)
- mdfic (MyoD family inhibitor domain containing)
- nkrf (NFKB repressing factor)
- noc2l (NOC2-like nucleolar associated transcriptional repressor)
- npm2a (nucleophosmin/nucleoplasmin, 2a)
- nsun5 (NOP2/Sun RNA methyltransferase 5)
- nusap1 (nucleolar and spindle associated protein 1)
- rbm14b (RNA binding motif protein 14b)
- si:ch211-274p24.2 (si:ch211-274p24.2)
- tent4b (terminal nucleotidyltransferase 4B)
- top1b (DNA topoisomerase Ib)
- ttf1.4 (transcription termination factor 1, tandem duplicate 4)
- ttf1.5 (transcription termination factor 1, tandem duplicate 5)
- ttf1.6 (transcription termination factor 1, tandem duplicate 6)
- upf3a (UPF3A regulator of nonsense mediated mRNA decay)
- upf3b (UPF3B regulator of nonsense mediated mRNA decay)
- urb1 (URB1 ribosome biogenesis homolog)
- zgc:173742 (zgc:173742)

Genes annotated directly: is active in, IBA | located in, IEA (43):
- rsl24d1 (ribosomal L24 domain containing 1)
- wdr75 (WD repeat domain 75)
- nop2 (NOP2 nucleolar protein homolog (yeast))
- rdm1 (RAD52 motif containing 1)
- exosc10 (exosome component 10)
- dhx9 (DExH-box helicase 9)
- nip7 (NIP7 nucleolar pre-rRNA processing protein)
- dimt1l (DIM1 dimethyladenosine transferase 1-like (S. cerevisiae))
- noc3l (NOC3-like DNA replication regulator)
- parp2 (poly (ADP-ribose) polymerase 2)
- nom1 (nucleolar protein with MIF4G domain 1)
- ddx21 (DExD-box helicase 21)
- mybbp1a (MYB binding protein (P160) 1a)
- mak16 (MAK16 homolog (S. cerevisiae))
- rrp36 (ribosomal RNA processing 36)
- nol8 (nucleolar protein 8)
- parp1 (poly (ADP-ribose) polymerase 1)
- exosc5 (exosome component 5)
- urb2 (URB2 ribosome biogenesis homolog)
- dedd2 (death effector domain containing 2)
- rsl1d1 (ribosomal L1 domain containing 1)
- utp15 (UTP15 small subunit processome component)
- dhx33 (DEAH-box helicase 33)
- ccdc86 (coiled-coil domain containing 86)
- aopep (aminopeptidase O (putative))
- pak1ip1 (PAK1 interacting protein 1)
- rps19bp1 (ribosomal protein S19 binding protein 1)
- rbm19 (RNA binding motif protein 19)
- nifk (nucleolar protein interacting with the FHA domain of MKI67)
- exosc6 (exosome component 6)
- c1d (C1D nuclear receptor corepressor)
- brix1 (biogenesis of ribosomes BRX1)
- dnttip2 (deoxynucleotidyltransferase, terminal, interacting protein 2)
- lyar (Ly1 antibody reactive homolog (mouse))
- nsa2 (NSA2 ribosome biogenesis homolog (S. cerevisiae))
- pum3 (pumilio RNA-binding family member 3)
- nle1 (notchless homolog 1 (Drosophila))
- nop16 (NOP16 nucleolar protein homolog (yeast))
- tsr1 (TSR1 ribosome maturation factor)
- npm1b (nucleophosmin 1b)
- riox1 (ribosomal oxygenase 1)
- nol12 (nucleolar protein 12)
- prkrip1 (PRKR interacting protein 1)

Genes annotated directly: located in, IEA (105):
42sp43, alkbh2, apex1, aptx, arl6ip4, bop1, c1qbp, capn3b, daxx, dcaf17, ddx11, ddx51, ddx52, dgcr8, dis3, dkc1, eif6, esf1, exosc2, exosc9, fen1, ftsj3, gar1, gas5, get3,
gtpbp10, hspa8, ilf3b, imp3, isg20, kdm2bb, krr1, lin28aa, lin28ab, lin28b, mdm2, mdn1, midn, mphosph10, mus81, nek11, nf1a, nf1b, ngdn, nhp2, noc4l, nol10, nol6, nolc1, nop10,
nop53, nucleolin, ola1, oxr1a, oxr1b, pdcd11, pin4, plk3, polr1a, polr1f, polr2i, polr2k, ppp1cc, prkdc, pym1, rcc2, rexo4, riox2, rps15a, rps28, rps3a, rps4x, rps8a, rrp12, rrp8,
rrp9, sbds, senp3a, senp3b, senp5, si:dkey-105i19.5, si:dkey-251i10.3, sin3aa, sin3ab, smg6, ssrp1a, ssrp1b, taf1b, tex10, tgs1, toe1, top2a, top2b, trmt1l, tsen34, utp23, wdr18, wt1b, xrcc5, ypel3,
zcchc17, zcchc7, zgc:103482, zgc:110269, zmat3

Genes annotated directly: is active in, IBA | located in, ISS; IEA (6):
- gnl3 (G protein nucleolar 3)
- llph (LLP homolog, long-term synaptic facilitation factor)
- nol11 (nucleolar protein 11)
- rpf1 (ribosome production factor 1 homolog)
- sdad1 (SDA1 domain containing 1)
- spty2d1 (SPT2 chromatin protein domain containing 1)

Genes annotated directly: located in, ISS; IEA (16):
dcaf13, exosc1, heatr1, jmjd6, meaf6, n4bp1, nol9, phf2, phf8, pno1, pop5, rasl11a, rmp64, sap30l, tut1, wdr12

Further genes annotated to more specific terms (8):
- aatf (apoptosis antagonizing transcription factor)
- fbxw11a (F-box and WD repeat domain containing 11a)
- polr1d (RNA polymerase I and III subunit D)
- pop1 (POP1 homolog, ribonuclease P/MRP subunit)
- rpp38 (ribonuclease P/MRP 38 subunit)
- rps7 (ribosomal protein S7)
- taf1a (TATA box binding protein (TBP)-associated factor, RNA polymerase I, A)
- taf1c (TATA-box binding protein associated factor, RNA polymerase I subunit C)

Identifier: GO:0005730
Parent terms: is a intracellular membraneless organelle; part of nuclear lumen
Child terms with annotated genes: RNA polymerase I transcription regulator complex (2); fibrillar center (1); nucleolar ribonuclease P complex (3); RNA polymerase I complex (4); box H/ACA snoRNP complex (4); small-subunit processome (26); Pwp2p-containing subcomplex of 90S preribosome (1); UTP-C complex (1); Mpp10 complex (2); PeBoW complex (3)
